Organism: Sus scrofa
Source: Gene Ontology annotations
Aspect: biological process
Evidence codes: IEA electronic annotation

Genes annotated directly (2):
- ERCC1 (ERCC excision repair 1, endonuclease non-catalytic subunit): involved in, IEA
- SLX1A (structure-specific endonuclease subunit SLX1A): involved in, IEA

GO term: positive regulation of t-circle formation
Any process that activates or increases the frequency, rate or extent of t-circle formation.
Identifier: GO:1904431
Synonyms: positive regulation of telomeric circle formation; up regulation of t-circle formation; up regulation of telomeric circle formation; up-regulation of t-circle formation; up-regulation of telomeric circle formation; upregulation of t-circle formation
Parent terms: is a positive regulation of telomere maintenance; is a positive regulation of cellular component biogenesis; is a regulation of t-circle formation
Regulates: positively regulates t-circle formation
